Relations of Homo sapiens PTPRT in curated interaction databases, through Pathway Commons

PTPRT interacts with ATP2A2 (IntAct/BioGRID) [PMID 27880917]; COIL (HPRD) [PMID 16713569]; CUL3 (IntAct/BioGRID) [PMID 21145461]; EGFR (IntAct/BioGRID) [PMID 28065597]; ERBB2 (IntAct/BioGRID) [PMID 28065597]; ERBB4 (IntAct/BioGRID) [PMID 28065597]; GRB2 (IntAct) [PMID 21725282]; NRXN1 (IntAct) [PMID 19816407]; PHKA1 (IntAct/BioGRID) [PMID 27880917]; PHKB (IntAct/BioGRID) [PMID 27880917]; PPL (HPRD) [PMID 15337775]; PRKAG3 (BioGRID) [PMID 31900314]; PTPRN (IntAct/HPRD) [PMID 16273344]; PXN (IntAct/DIP) [PMID 20133777]; RMND1 (BioGRID) [PMID 33961781]; STAT3 (IntAct/DIP) [PMID 17360477].